HP_FOCAL_IMPAIRED_AWARENESS_NON_MOTOR_SEIZURE
Homo sapiens, MSigDB 2026.2.Hs, Human Phenotype Ontology

Focal impaired awareness non-motor seizure. A focal non-motor seizure characterized by impaired awareness at some point during the seizure. [PMID:28276060, PMID:28276064]

Exact source: HP:0032716

Members (6):
- CNTNAP2 (contactin associated protein 2)
- KCNQ2 (potassium voltage-gated channel subfamily Q member 2)
- KCNQ3 (potassium voltage-gated channel subfamily Q member 3)
- PRRT2 (proline rich transmembrane protein 2)
- SCN2A (sodium voltage-gated channel alpha subunit 2)
- SCN8A (sodium voltage-gated channel alpha subunit 8)
